Organism: Homo sapiens
Source: ChEA3 tissue library, pancreas
Content: genes co-expressed with the factor in samples of this tissue

Co-expressed genes (300):
RP11-766F14.2, HDGFL1, RP11-15B24.3, PRKACG, RP11-192I24.1, CNN2P7, NPAP1P6, ADAM6, CKBP1, OR4C48P, FAM47B, RP11-597A11.3, REXO1L3P, RP5-947P14.2, PLLP, AC005034.2, S1PR3, CNGA2, BPIFB4, SPAG11A, SPPL2C, ELK1P1, OR2M3, RP3-359N14.1, FAM8A2P,
CICP20, WDR31, DMRTB1, LPA, LA16C-60G3.7, RP11-74K11.1, OPN1LW, MAPK9, PRB1, RP11-775L16.1, PATE2, HTR3D, TBPL2, RP11-548K12.5, AZGP1P1, CDX4, OR4S1, PRB4, RP11-56P9.10, LRRC3B, ADCY9, REXO1L8P, FKRP, NPAP1P4, TTI2,
BIN2P2, MS4A4E, SUCLG2P4, ADAMTS17, RP11-19P22.7, DNM1P34, GRAMD4P1, RP11-232A1.2, GARIN3, LELP1, OR4B1, NPAP1P7, CSHL1, DUX4L33, POM121L3P, RP11-395L14.13, AC009299.4, TMEM107, DEFB118, USP17L23, RP11-93K22.7, ACTL7B, RP11-554D14.1, RP11-419C19.3, DPEP3,
OSBPL10, AC105342.1, RP11-419C19.1, ZNF705G, NOBOX, RP11-546B8.6, SLC7A15P, SIGLEC29P, EVX2, RP11-564C4.4, KRT71, RP11-395C17.1, DUX4L46, FAM166AP10, LINC02898, LPAL2, STARP1, AF003529.2, KIN, PPY2P, REXO1L1P, CDH8, OR11A1, DNAJB8, AC018717.2,
LA16C-60G3.8, MKNK2P1, ST6GALNAC2P1, GRAMD4P2, OTOG, LECT2, RP11-285M22.2, FRMPD2, RP11-1109M24.15, DUX4L45, DUX4L34, OR2T3, AC114783.1, ZIC4, CABP2, SIGLEC21P, AC008132.13, REXO1L6P, TBC1D29P, DNAH11, MAS1LP1, LRTM2, SPATA31D4, RAX, DLGAP2,
LRRTM4, AMDHD1, PRAMEF18, DNM1P51, DUX4L16, LILRB5, BX004987.1, NDUFB1, ZAN, PLA2G2F, FAM90A12, AE000660.4, CLEC4E, BMP15, FLYWCH1P1, SRRM4, FOXN4, KLF8, SLC14A2, MYOD1, FCGR2A, TUBB8P5, ANHX, DUX4L26, KIR3DX1,
RP11-10O17.1, PRMT8, RP5-1000K24.2, RP11-104C4.2, CICP4, H4C16, KLK3, TLR12P, OR2W5, MED9, RILPL2, CTB-25J19.1, PCDHA4, USP17L9P, C12orf60, C4BPB, NANOS2, CAPS2, NTRK3, CRELD2, GPR31, CHAT, RP11-989E6.11, SPATA31D5P, GADL1,
AF238378.7, ARL10, FYB2, POM121L12, RGR, RP11-432M8.5, USP17L7, RIMBP3, SACK1A, KIR3DL3, CTBP2P3, ABCB10P4, KLHL33, ADH4, ROCK1P1, ALOX15P2, ASB10, KIAA2012, SYNPO2L, RP11-536C10.14, ST8SIA1, TCP10L3, SPATA31A7, SLC22A20P, SPATA31E2P,
RP11-20B24.3, CHRNA7, MFRP, ACSM2A, PATE4, RP11-402K9.1, RP11-823P9.3, TTC7B, AQP7, CHP2, DACT3, MRGPRX4, FOXN1, PTCH2, CSKMT, WIZP1, SPATA31E1, RP11-107P7.6, FAM166AP2, MOXD2P, FOXI2, H1-4, KCNV1, USP17L2, ELOA2,
SIRPB1, VSX2, PRM2, NUP210P1, FP325317.1, CTC-280C13.1, AC103564.6, CTC1, ABCB10P1, RP11-583F24.4, UROC1, CICP19, RP11-313I2.5, GOLGA2P6, CLEC18A, PRDM13, KRTAP17-1, CSPG4P10, CLXN, PHKG1P2, OR10C1, TBC1D28, NKAIN1P1, C1QTNF9, ZNF646P1,
SLC22A12, SLCO1A2, KCNE1, LPO, TPRX2, RP11-52B19.8, KRT42P, VENTXP5, KYNU, OR13C7, RP11-726G1.1, SHANK1, GJA8, PPP1R26P3, CYB5R5, OR5BN1P, SSX13P, RP11-74M13.4, VPREB1, TAF1D, MTCO1P1, OR2T7, ZNF200, SLC35G4, TBC1D3P2,
SMAD2, GRIN2B, FGF13, HTRA4, ARGFXP1, TTC34, FEM1A, GPR139, TPH2, CFAP92, CCDC125, KRT3, DUX4L19, ERVW-1, SPMIP8, ANKLE1, USP6, FKBP4P8, CLUHP11, CCDC144NL, CYP2G2P, WDR89, TRO, MYCLP2, CICP9

Transcription factor: SOX14 (SRY-box transcription factor 14)
